Organism: Danio rerio
Source: Gene Ontology annotations
Aspect: biological process
Evidence codes: IBA biological aspect of ancestor

Genes annotated directly (1):
- scarb1 (scavenger receptor class B, member 1): involved in, IBA

GO term: recognition of apoptotic cell
The process in which a cell interprets signals (in the form of specific proteins and lipids) on the surface of a dying cell which it will engulf and remove by phagocytosis.
Identifier: GO:0043654
Synonyms: detection of apoptotic cell; detection of apoptotic cell corpse; detection of cell corpse; recognition of apoptotic cell corpse; recognition of cell corpse
Parent terms: is a phagocytosis, recognition; part of apoptotic cell clearance
